Organism: Mus musculus
Source: miEAA, KEGG mature

microRNAs (57):
mmu-let-7b-5p, mmu-miR-1188-5p, mmu-miR-1195, mmu-miR-1199-5p, mmu-miR-139-5p, mmu-miR-149-5p, mmu-miR-1896, mmu-miR-1954, mmu-miR-1962, mmu-miR-19b-3p, mmu-miR-216b-5p, mmu-miR-24-3p, mmu-miR-26a-5p, mmu-miR-290a-5p, mmu-miR-292a-5p, mmu-miR-29a-3p, mmu-miR-29b-3p, mmu-miR-29c-3p, mmu-miR-301b-3p, mmu-miR-3058-5p, mmu-miR-3059-5p, mmu-miR-3064-5p, mmu-miR-3079-5p, mmu-miR-3082-5p, mmu-miR-3085-3p,
mmu-miR-3089-5p, mmu-miR-30a-5p, mmu-miR-30b-5p, mmu-miR-30c-5p, mmu-miR-30d-5p, mmu-miR-30e-5p, mmu-miR-3106-5p, mmu-miR-3110-5p, mmu-miR-329-3p, mmu-miR-3471, mmu-miR-3472, mmu-miR-362-3p, mmu-miR-384-5p, mmu-miR-3961, mmu-miR-3970, mmu-miR-466f-3p, mmu-miR-466i-3p, mmu-miR-466m-3p, mmu-miR-466o-3p, mmu-miR-485-5p, mmu-miR-5101, mmu-miR-5125, mmu-miR-5135, mmu-miR-541-5p, mmu-miR-546,
mmu-miR-590-3p, mmu-miR-665-3p, mmu-miR-669b-5p, mmu-miR-693-5p, mmu-miR-759, mmu-miR-770-5p, mmu-miR-804

microRNA set: Glycosylphosphatidylinositol (GPI)-anchor biosynthesis
